Organism: Aspergillus nidulans FGSC A4
Source: Gene Ontology annotations
Aspect: molecular function
Evidence codes: IEA electronic annotation

Genes annotated directly (1):
- ANIA_00797: enables, IEA

GO term: phosphoribosyl-AMP cyclohydrolase activity
Catalysis of the reaction: 1-(5-phosphonatoribosyl)-5'-AMP + H2O = 1-(5-phosphoribosyl)-5-[(5-phosphoribosylamino)methylideneamino]imidazole-4-carboxamide.
Identifier: GO:0004635
Parent terms: is a cyclohydrolase activity
